transcription-coupled nucleotide-excision repair
Homo sapiens, Harmonizome dataset GO Biological Process Annotations 2015

The nucleotide-excision repair process that carries out preferential repair of DNA lesions on the actively transcribed strand of the DNA duplex. In addition, the transcription-coupled nucleotide-excision repair pathway is required for the recognition and repair of a small subset of lesions that are not recognized by the global genome nucleotide excision repair pathway. (Gene Ontology, GO_0006283)

Link: http://amigo.geneontology.org/amigo/term/GO:0006283
Set type: biological process

Genes (47):
APEX1, CCNH, CDK7, ERCC1, ERCC2, ERCC3, ERCC4, ERCC5, ERCC6, ERCC8, GTF2H1, GTF2H3, GTF2H4, HMGN1, LIG1, MNAT1, PCNA, POLD1, POLD2, POLD3, POLD4, POLE, POLE2, POLR2A, POLR2B,
POLR2C, POLR2D, POLR2E, POLR2F, POLR2G, POLR2H, POLR2I, POLR2J, POLR2K, POLR2L, RFC1, RFC2, RFC3, RFC4, RFC5, RPA1, RPA2, RPA3, TCEA1, USP7, UVSSA, XAB2
